# DNA/RNA helicase activity

Organism: Rattus norvegicus
Source: Gene Ontology annotations
Aspect: molecular function
Evidence codes: IBA biological aspect of ancestor; IEA electronic annotation; ISO sequence orthology; ISS sequence or structural similarity

Unwinding of a DNA/RNA duplex, i.e. a double helix in which a strand of DNA pairs with a complementary strand of RNA, driven by ATP hydrolysis.

Genes annotated directly (4):
- Ddx1 (DEAD-box helicase 1): enables, ISS; IEA; ISO
- G3bp1 (G3BP stress granule assembly factor 1): enables, IBA; IEA; ISO
- Rad54l2 (RAD54 like 2): enables, IEA; ISO
- Setx (senataxin): enables, IEA; ISO

Further genes annotated to more specific terms (3):
- Dhx9 (DExH-box helicase 9)
- Pif1 (PIF1 5'-to-3' DNA helicase)
- Upf1 (UPF1, RNA helicase and ATPase)

Identifier: GO:0033677
Synonyms: ATP-dependent DNA/RNA helicase activity
Parent terms: is a helicase activity; is a ATP-dependent activity, acting on DNA; is a ATP-dependent activity, acting on RNA; is a catalytic activity, acting on RNA
Child terms with annotated genes: 5'-3' DNA/RNA helicase activity (3); 3'-5' DNA/RNA helicase activity (1)
